Term: Schwartz-Jampel syndrome 1
Species: Homo sapiens
Database: DISEASES (Jensen lab), knowledge channel; confidence from 1 to 5
Description: A syndrome characterized by neuromyotonia and chondrodysplasia that has material basis in hypomorphic mutations in the HSPG2 gene on chromosome 1p36.
Identifier: DOID:0090005
Synonyms: Aberfeld syndrome; Burton skeletal dysplasia; Burton syndrome; Catel-Hempel syndrome; Catel-Hempel type dysostosis enchondralis metaepiphysaria; Kniest-like dysplasia with pursed lips and ectopia lentis
Parent terms: is a autosomal recessive disease; is a syndrome; is a osteochondrodysplasia; is a Ectopia Lentis; is a Microstomia

Genes annotated directly (1):
- HSPG2 (heparan sulfate proteoglycan 2): confidence 5, MedlinePlus
